# intellectual disability

Organism: Homo sapiens
Source: Harmonizome dataset HPO Gene-Disease Associations
Set type: phenotype
Association: gene-phenotype associations by mapping disease genes to disease phenotypes
Measurement: association by data aggregation

A specific developmental disorder that involves significant limitations both in mental functioning and in adaptive behavior such as communicating, taking care of him or herself, and social skills. (Human Disease Ontology, DOID_1059)

Genes (667):
AAAS, AASS, ABCC8, ABCC9, ABCD3, ABHD5, ACAT1, ACO2, ACOX1, ACSL4, ACTB, ACTG1, ACVR1, ADAMTS10, ADAT3, ADGRG1, ADSL, AFF2, AGA, AHCY, AHDC1, AHI1, AIFM1, AKT1, AKT3,
ALDH18A1, ALDH3A2, ALDH4A1, ALDH5A1, ALDH7A1, ALDOA, ALDOB, ALOX12B, ALX1, ALX3, ALX4, AMER1, AMT, ANK3, ANKRD11, ANO10, AP1S1, AP1S2, AP3B1, AP4B1, AP4E1, AP4M1, AP4S1, AQP2, ARFGEF2,
ARG1, ARHGAP31, ARHGEF6, ARHGEF9, ARID1A, ARID1B, ARL6, ARSA, ARX, ASAH1, ASL, ASPM, ASS1, ASXL1, ATIC, ATL1, ATP1A2, ATP2A2, ATP5F1E, ATP6AP2, ATP6V0A2, ATP7A, ATP8A2, ATR, ATRX,
AVPR2, B3GLCT, B4GALNT1, BBS1, BBS10, BBS12, BBS2, BBS4, BBS5, BBS7, BBS9, BCAP31, BCKDHA, BCKDHB, BCKDK, BCOR, BCS1L, BIN1, BLM, BRAF, BRWD3, BSCL2, BSND, BUB1B, C12orf57,
C2CD3, CA2, CA8, CACNG2, CAMTA1, CANT1, CASK, CBS, CC2D1A, CC2D2A, CCBE1, CCDC88C, CDH15, CDK5RAP2, CDKL5, CEP135, CEP290, CEP41, CEP57, CEP83, CHD2, CHD7, CHKB, CHMP1A, CHRNA4,
CHST14, CLCNKA, CLCNKB, CLIC2, CLN3, CLN5, CLN8, CNTNAP2, COA5, COG5, COG6, COG8, COL4A1, COLEC11, COQ2, COX10, COX14, COX15, COX20, COX6B1, CPAP, CPS1, CRADD, CRBN, CREBBP,
CRLF1, CRPPA, CSPP1, CTCF, CTDP1, CTNNB1, CTSA, CTSD, CUL4B, CYB5R3, CYP24A1, CYP27A1, D2HGDH, DAG1, DARS1, DBT, DCAF17, DCHS1, DCX, DDHD2, DDX11, DDX59, DEAF1, DEPDC5, DHCR7,
DHTKD1, DIP2B, DKC1, DLAT, DLG3, DMD, DMPK, DNA2, DNAJC19, DNAJC6, DNMT3B, DOCK8, DPAGT1, DPYD, DPYS, DUOXA2, DYNC1H1, EBP, EGF, EHMT1, ELOVL4, EP300, EPB41L1, ERCC2, ERCC3,
ERCC4, ERCC6, ERCC8, ERLIN2, ESCO2, ETHE1, EVC, EVC2, EYA1, EZH2, FA2H, FANCA, FANCC, FANCD2, FANCE, FASTKD2, FAT4, FBN1, FGD1, FGF14, FGFR1, FGFR2, FGFR3, FH, FKRP,
FKTN, FLNA, FLNB, FLVCR1, FMR1, FOLR1, FOXG1, FOXP1, FOXRED1, FRAS1, FREM2, FTCD, FTSJ1, FUCA1, GABRA1, GAD1, GALE, GALT, GAMT, GAN, GATA1, GATM, GCH1, GCK, GCSH,
GDI1, GJA1, GK, GLB1, GLDC, GLI3, GLUD1, GLYCTK, GMPPA, GMPPB, GNAQ, GNAS, GNPAT, GNPTAB, GNPTG, GNS, GPI, GPSM2, GRIA3, GRIK2, GRIN1, GRIN2A, GRIN2B, GRIP1, GRM1,
GSS, GTF2H5, GUCY2D, GUSB, HADH, HCCS, HCFC1, HCN1, HDAC4, HDAC6, HDAC8, HEPACAM, HERC2, HGSNAT, HMGB3, HPD, HPRT1, HRAS, HSD17B10, HSPD1, HSPG2, HUWE1, HYCC1, IDS, IDUA,
IFIH1, IFT172, IFT27, IGBP1, IGF1, IKBKG, IL1RAPL1, INPP5E, IQSEC2, ITGA7, IYD, JAG1, KANK1, KANSL1, KAT6B, KCNC3, KCNJ1, KCNJ10, KCNK9, KCNQ2, KCNT1, KCTD7, KDM5C, KIF11, KIF1A,
KIF4A, KIF7, KIFBP, KIRREL3, KMT2A, KMT2D, KNL1, KRAS, L1CAM, L2HGDH, LAMA2, LAMP2, LARGE1, LARP7, LBR, LHX3, LMNA, LRP5, LYST, LZTFL1, MAGEL2, MAN1B1, MAN2B1, MANBA, MAOA,
MASP1, MAT1A, MBD5, MBTPS2, MCCC1, MCOLN1, MCPH1, MECP2, MED12, MED23, MEF2C, MGAT2, MGME1, MGP, MID2, MIR17HG, MKKS, MKS1, MLC1, MMACHC, MMADHC, MOCS1, MPLKIP, MTR, MTRFR,
MTRR, MYCN, MYH3, MYO5A, NAA10, NAGA, NAGLU, NBN, NDE1, NDP, NDUFA10, NDUFA12, NDUFA2, NDUFA9, NDUFAF2, NDUFAF6, NDUFS3, NDUFS4, NDUFS7, NDUFS8, NEU1, NEXMIF, NF1, NFIX, NGF,
NHP2, NHS, NIN, NIPBL, NKX2-5, NLGN4X, NOP10, NPC1, NPC2, NR2F1, NRAS, NRXN1, NSD1, NSDHL, NSUN2, NT5C2, NTRK1, NUP62, OCLN, OCRL, OFD1, OPHN1, ORC1, OTC, PAFAH1B1,
PAH, PAK3, PAX1, PAX2, PAX3, PAX6, PC, PCNT, PDE4D, PDHA1, PDHX, PDP1, PDSS1, PET100, PEX1, PEX11B, PEX12, PEX5, PEX7, PGAP2, PGK1, PGM3, PHF6, PHGDH, PIEZO2,
PIGL, PIGV, PIK3CA, PIK3R2, PLA2G6, PLP1, PNKP, PNP, POLA1, POLR3B, POMGNT1, POMT1, POMT2, PORCN, POU1F1, PPT1, PQBP1, PRKAR1A, PRODH, PRPS1, PRSS12, PSMB8, PTCH1, PTCH2, PTDSS1,
PTEN, PTPN11, PTS, PUS1, PYCR1, QDPR, RAB18, RAB23, RAB39B, RAB3GAP1, RAB3GAP2, RAB40AL, RAD50, RAI1, RARB, RBBP8, RBM28, RECQL4, RIT1, RMRP, RNU4ATAC, ROGDI, ROR2, RPE65, RPGRIP1L,
RPS19, RPS6KA3, RRM2B, RTTN, RUBCN, SACS, SALL1, SAR1B, SATB2, SBDS, SC5D, SCN8A, SDHA, SEMA3E, SEPSECS, SERAC1, SETBP1, SFXN4, SGSH, SHANK3, SHH, SHOC2, SHROOM4, SIL1, SIX3,
SKI, SLC12A1, SLC12A6, SLC16A2, SLC17A5, SLC1A1, SLC25A15, SLC26A4, SLC2A1, SLC2A10, SLC35A3, SLC35C1, SLC36A2, SLC46A1, SLC4A4, SLC5A5, SLC6A19, SLC6A20, SLC6A8, SLC9A6, SLITRK6, SMAD4, SMARCA2, SMARCA4, SMARCB1,
SMC1A, SMC3, SMOC1, SMPD1, SMS, SNAP29, SOBP, SOX10, SOX3, SPART, SPAST, SPG11, SPR, SPTAN1, SRD5A3, SRPX2, ST3GAL3, STAC3, STIL, STRA6, STT3A, STT3B, STXBP1, SUCLA2, SUCLG1,
SUFU, SUMF1, SURF1, SYNGAP1, SYP, TAC3, TACO1, TAF2, TAT, TBC1D20, TBC1D24, TBC1D7, TBCE, TBX1, TCF4, TCN2, TCOF1, TCTN3, TECR, TFAP2A, TFAP2B, TG, TGFBR1, TGFBR2, THOC6,
TK2, TMCO1, TMEM216, TMEM237, TMEM67, TMLHE, TP63, TRAPPC9, TREX1, TRH, TRIM32, TRMT10A, TSC1, TSC2, TSHB, TSHR, TSPAN7, TTC8, TTI2, TUBA1A, TUBA8, TUBB2B, TUBB3, TUBB4A, TUBGCP6,
TUSC3, TWIST1, TWNK, UBB, UBE2A, UBE3A, UBE3B, UBR1, UPB1, UPF3B, UQCRQ, UROC1, USP9X, VLDLR, VPS13B, VPS53, VRK1, WDPCP, WDR45, WDR62, WDR81, WFS1, WNT5A, WWOX, XPA,
XPNPEP3, XYLT1, YAP1, ZBTB16, ZBTB18, ZBTB20, ZBTB24, ZC4H2, ZDHHC15, ZDHHC9, ZEB2, ZFYVE26, ZIC2, ZNF592, ZNF711, ZNF81, ZSWIM6

Link: http://compbio.charite.de/hpoweb/showterm?id=HP:0001249
